GO term: retinoic acid metabolic process
Species: Gallus gallus
Database: Gene Ontology annotations
Description: The chemical reactions and pathways involving retinoic acid, one of the three components that makes up vitamin A.
Identifier: GO:0042573
Synonyms: retinoic acid metabolism; vitamin A1 acid metabolic process; vitamin A1 acid metabolism
Parent terms: is a retinoid metabolic process; is a monocarboxylic acid metabolic process; is a hormone metabolic process
Child terms with annotated genes: retinoic acid biosynthetic process (5); retinoic acid catabolic process (4); 9-cis-retinoic acid metabolic process (4)
Aspect: biological process
Evidence codes: IBA biological aspect of ancestor; IEA electronic annotation; ISS sequence or structural similarity

Genes annotated directly (6):
- ALDH1A2 (aldehyde dehydrogenase 1 family member A2): involved in, IEA; ISS
- ALDH1A3 (aldehyde dehydrogenase 1 family member A3): involved in, IEA
- CYP26B1 (cytochrome P450 family 26 subfamily B member 1): involved in, IEA
- CYP26A1 (cytochrome P450 family 26 subfamily A member 1): involved in, IEA
- ADH1C (alcohol dehydrogenase 1C (class I), gamma polypeptide): involved in, IBA
- ADH6 (alcohol dehydrogenase 6 (class V)): involved in, IBA

Further genes annotated to more specific terms (5):
ALDH1A1, CYP26C1, CYP2W2, DHRS3, LOC121106449
